Gene set: Epinephrine
Species: Homo sapiens
Database: Enrichr library IDG Drug Targets 2022
Set type: protein targets of a drug or compound
Resource: https://drugcentral.org/

Genes (14):
- ADRA1A (adrenoceptor alpha 1A)
- ADRA1B (adrenoceptor alpha 1B)
- ADRA1D (adrenoceptor alpha 1D)
- ADRA2A (adrenoceptor alpha 2A)
- ADRA2B (adrenoceptor alpha 2B)
- ADRA2C (adrenoceptor alpha 2C)
- ADRB1 (adrenoceptor beta 1)
- ADRB2 (adrenoceptor beta 2)
- ADRB3 (adrenoceptor beta 3)
- ALOX15 (arachidonate 15-lipoxygenase)
- DRD1 (dopamine receptor D1)
- DRD2 (dopamine receptor D2)
- OPRM1 (opioid receptor mu 1)
- SLC6A2 (solute carrier family 6 member 2)
